GO term: positive regulation of oligodendrocyte progenitor proliferation
Species: Mus musculus
Database: Gene Ontology annotations
Description: Any process that activates or increases the rate or extent of oligodendrocyte progenitor proliferation.
Identifier: GO:0070447
Synonyms: positive regulation of oligodendrocyte precursor proliferation
Parent terms: is a positive regulation of gliogenesis; is a regulation of oligodendrocyte progenitor proliferation; is a positive regulation of neural precursor cell proliferation
Regulates: positively regulates oligodendrocyte progenitor proliferation
Aspect: biological process
Evidence codes: IMP mutant phenotype; ISO sequence orthology

Genes annotated directly (1):
- Lrp2 (low density lipoprotein receptor-related protein 2): involved in, IMP PMID:22354480

Genes annotated directly: involved in, ISO (5):
Trf, Gjc2, Shh, Nog, Lyn
